Organism: Macaca mulatta
Source: Gene Ontology annotations
Aspect: biological process
Evidence codes: IEA electronic annotation

Genes annotated directly (1):
- PAEP (progestagen associated endometrial protein): involved in, IEA

GO term: negative regulation of sperm capacitation
Any process that stops, prevents or reduces the frequency, rate or extent of sperm capacitation.
Identifier: GO:1902491
Synonyms: down regulation of sperm capacitation; down-regulation of sperm capacitation; downregulation of sperm capacitation
Parent terms: is a negative regulation of multicellular organismal process; is a regulation of sperm capacitation; is a negative regulation of cell maturation; is a negative regulation of reproductive process
Regulates: negatively regulates sperm capacitation
